atrioventricular valve morphogenesis
Homo sapiens, Harmonizome dataset GO Biological Process Annotations

The process in which the structure of the atrioventricular valve is generated and organized. (Gene Ontology, GO_0003181)

Link: http://amigo.geneontology.org/amigo/term/GO:0003181
Set type: biological process
Association: gene-biological process associations from curated gene annotations
Measurement: association by literature curation

Genes (11):
- ACVR1 (activin A receptor type 1)
- BMP2 (bone morphogenetic protein 2)
- CCN1 (cellular communication network factor 1)
- EFNA1 (ephrin A1)
- HEY2 (hes related family bHLH transcription factor with YRPW motif 2)
- HEYL (hes related family bHLH transcription factor with YRPW motif like)
- NOTCH1 (notch receptor 1)
- SOX4 (SRY-box transcription factor 4)
- TBX5 (T-box transcription factor 5)
- TWIST1 (twist family bHLH transcription factor 1)
- ZFPM1 (zinc finger protein, FOG family member 1)
